# ARNT2 (aryl hydrocarbon receptor nuclear translocator 2)

Organism: Homo sapiens
Source: ChEA3 tissue library, cervix
Content: genes co-expressed with the factor in samples of this tissue

Co-expressed genes (300):
HSD17B14, BNC2, ALDH1A1, XG, MYZAP, NR2F2, ECM1, CD99, TMEM132D, RSPO1, SGCD, GRIA3, MFAP5, HYDIN2, PKIG, ALDH1A2, CLIP3, TEK, C1QTNF7, NAP1L3, ZNF502, IL33, VIM, LRFN5, PNMA8B,
MEX3B, HPSE2, ZNF521, PDZRN3, COL21A1, MFAP4, CEMIP, CYS1, DPP4, FAP, RANBP10, HOXA13, TMEM35A, EPS8, ADCY8, LRRC17, PTN, MGP, NDN, FRZB, RP13-565O16.2, FIBIN, MTCL3, MOXD1, TMEM150C,
MAGED4, CSRNP3, LTBP2, SULF1, GNA14, EDA2R, PURG, LRCH2, RNF144A, SELENOP, RP11-1180F24.1, EML1, ZNF853, CCDC178, DIXDC1, CRACD, STMN2, TMEM252, PROS1, CTHRC1, TMEM215, DOK5, SNCAIP, SPATA18, TCEAL7,
RAB9B, HEPH, RCAN2, OLFML3, MAGED4B, PCDHGA12, RXFP1, RP11-49C9.2, JAM3, PRR16, EFEMP2, CDO1, IL17RD, BRINP1, CTSK, SGIP1, PRSS35, EMILIN1, MEGF10, ZNF454, CCL11, LUM, MITF, METTL24, ACSS3,
KIAA1755, SERP2, RSPO2, VAT1, TENM4, KCND2, TMEM200A, MDK, CASP12, NLGN1, ADGRL4, STON1, TMEFF1, PAMR1, ASTN1, CHRM2, POSTN, COL14A1, CTSO, ISLR, PTPN21, TMSB15A, SPON2, NEFM, APPL2,
ST8SIA2, HSPB2-C11orf52, GPNMB, PCDH18, C1QTNF5, KRTAP1-5, MAGEH1, FNDC4, PTGES3P1, MMP2, PCDHGB7, SDHDP6, PCDHB5, GNG8, SFRP1, AMOT, GTF2A1L, CADPS2, PTGDR, SNX9, CRYM, DACH1, TIMP2, TMEM204, CORO2B,
UBL3, PLPP4, ANK2, THY1, RNF11, AC004231.7, PCDHGA3, BRINP2, ZEB1, ANKRD35, HOXD13, SLC17A5, SERPING1, TCF21, GJA1, AKAP19, TECTA, OR13E1P, HSPB2, TRPA1, DDAH2, RASL12, RP11-578F21.10, PCDH10, SAP30L,
RP11-703I16.3, WBP1L, NPR2, SRPX2, MYLK, ESR1, FBXL7, LOC100421166, BMERB1, PDGFD, ERLEC1, THBS2, MMP16, MMP23A, PCDHA6, CCDC92, DNAI3, COL6A3, CYP39A1, HOXD12, DRAM1, TRHDE, SPHKAP, SNX30, TNFSF12,
ABCA6, VAT1L, DCN, MAP1A, AEBP1, RHOJ, ARHGAP24, MAGEL2, MAPK10, CATSPERT, TMOD1, MIMS2, FAM162B, DCAF12L2, PCDHGA4, TRO, FAT3, CLIC4, GPRASP1, CNTNAP3P1, MMP3, RECK, MAP6, CNRIP1, ZNF711,
RP11-798K23.5, GREM1, GSTA4, CCDC80, LOX, GPRASP2, NRP2, C14orf132, CDK19, C1S, FOXO1, MICU3, PLEKHA4, KANK2, TSPAN9, PCDHGB4, CPXM1, CILK1, ZNF135, CALD1, TCEAL2, LL0XNC01-240C2.1, GSC, HSPB6, FGFR1,
DCHS1, PRLR, SHISA4, OLFML1, ZFHX4, FMOD, JAZF1, CNTN3, TEAD2, CNTN6, MXRA8, PALLD, LRRN4CL, C8orf48, ADAM33, CLIP2, XPNPEP2, TUBA1A, MSANTD3-TMEFF1, CDH13, COL6A2, PLXDC2, TCEAL5, LRRTM3, COL24A1,
LRRC66, BCL2L10, PAM, BEX4, SNAP91, H2BW2, FAM90A11, RET, LCNL1, RBMXP4, ABCA9, OR7E102P, WNT2, TCF4, F2R, COL6A1, CDH11, EVA1B, ANGPTL2, USP9YP21, WT1, PCDHGA11, FAM114A1, JCAD, BGN
